Compounds and their targets, Probes & Drugs
Organism: Homo sapiens

PD139435: FAAH (covalent; biochemical pActivity 7.92); TRPA1 (cellular pActivity 4.0)
PD139420: FAAH (covalent; biochemical pActivity 7.92); TRPA1 (cellular pActivity 4.0); MGLL (cellular pActivity 8.0)
PD139552: FAAH (covalent; biochemical pActivity 7.96)
PD139555: FAAH (covalent; biochemical pActivity 7.96)
PD139429: FAAH (covalent; biochemical pActivity 7.96); TRPA1 (cellular pActivity 4.3); TRPV1 (cellular pActivity 4.49)
PD139434: FAAH (covalent; biochemical pActivity 7.97); MGLL (cellular pActivity 6.28)
PD139423: FAAH (covalent; biochemical pActivity 7.97); MGLL (cellular pActivity 7.57)
PD140028: FAAH (covalent; biochemical pActivity 7.99)
PD139546: FAAH (covalent; biochemical pActivity 8.0)
PD139551: FAAH (covalent; biochemical pActivity 8.0)
PD169764: FAAH (covalent; biochemical pActivity 8.0)
PD139427: FAAH (covalent; biochemical pActivity 8.01); TRPA1 (cellular pActivity 4.44)
PD137005: FAAH (covalent; biochemical pActivity 8.04)
PD139269: FAAH (covalent; biochemical pActivity 8.05)
PD138493: FAAH (covalent; biochemical pActivity 8.06; cellular pActivity 8.06)
PD138498: FAAH (covalent; biochemical pActivity 8.0; cellular pActivity 8.0)
PD136775: FAAH (covalent; biochemical pActivity 8.1)
PD139685: FAAH (covalent; biochemical pActivity 8.11)
PD139695: FAAH (covalent; biochemical pActivity 8.11)
PD139422: FAAH (covalent; biochemical pActivity 8.12); MGLL (cellular pActivity 6.43); TRPA1 (cellular pActivity 4.38)
PD139426: FAAH (covalent; biochemical pActivity 8.15); TRPA1 (cellular pActivity 4.76); TRPV1 (cellular pActivity 4.65)
PD139682: FAAH (covalent; biochemical pActivity 8.17)
PD139271: FAAH (covalent; biochemical pActivity 8.19)
PD138488: FAAH (covalent; biochemical pActivity 8.1; cellular pActivity 8.1)
PD167856: FAAH (covalent; biochemical pActivity 8.2)
PD139265: FAAH (covalent; biochemical pActivity 8.22)
PD138502: FAAH (covalent; biochemical pActivity 8.22; cellular pActivity 8.22)
PD139684: FAAH (covalent; biochemical pActivity 8.24)
PD139419: FAAH (covalent; biochemical pActivity 8.27); TRPA1 (cellular pActivity 4.68); MGLL (cellular pActivity 6.68)
PD139264: FAAH (covalent; biochemical pActivity 8.28)
PD139690: FAAH (covalent; biochemical pActivity 8.28)
PD139547: FAAH (covalent; biochemical pActivity 8.36)
PD140041: FAAH (covalent; biochemical pActivity 8.36)
PD138486: FAAH (covalent; biochemical pActivity 8.37; cellular pActivity 8.37)
PD139544: FAAH (covalent; biochemical pActivity 8.4)
PD139461: FAAH (covalent; biochemical pActivity 8.43)
PD139543: FAAH (covalent; biochemical pActivity 8.43)
PD139277: FAAH (covalent; biochemical pActivity 8.46)
PD139267: FAAH (covalent; biochemical pActivity 8.47)
PD139696: FAAH (covalent; biochemical pActivity 8.47)
